Organism: Homo sapiens
Source: Probes & Drugs

Targets (4):
- CAVIN4 (caveolae associated protein 4): covalent
- MURE: covalent
- MURD: covalent
- MURB: covalent

Compound: PD138898
